# PDER(WBbt:0004382)

Organism: Caenorhabditis elegans
Source: WormEnrichr library Anatomic Associations WormBase 2018
Set type: genes associated with an anatomical structure

Genes (47):
tiam-1, che-3, tba-9, cat-1, dyf-11, trpa-1, dop-2, mtm-9, fmi-1, bas-1, ceh-20, twk-46, inx-3, bbs-8, osm-12, unc-73, gpa-16, nas-3, asic-1, arl-13, osm-6, ida-1, tsp-17, mir-124, unc-53,
egl-36, unc-32, dat-1, unc-115, inx-12, F08G12.1, cat-2, atat-2, mapk-15, sax-3, ztf-6, hlh-13, bbs-2, unc-9, sulp-2, dyf-6, pkc-1, tbb-4, che-2, tub-1, bbs-1, hlh-25
